# glucose metabolism disease

Organism: Xenopus laevis
Source: Alliance of Genome Resources disease annotations
Further genes annotated only to more specific terms: 748
Evidence codes: IEA electronic annotation

A carbohydrate metabolic disorder that is characterized by blood glucose levels which cannot be maintained within the normal range.

Associated genes (1):
- ucp3.L (uncoupling protein 3 (mitochondrial, proton carrier) L homeolog): implicated via orthology, IEA based on UCP3 (Hsa)

Identifier: DOID:4194
Synonyms: disorder of glucose metabolism; glucose metabolic disorder; glucose metabolic disorders; glucose metabolism disorder; glucose metabolism disorders
Parent terms: is a carbohydrate metabolic disorder
Child terms with annotated genes: triosephosphate isomerase deficiency (2); glucose transporter type 1 deficiency syndrome (2); Fanconi-Bickel syndrome (2); phosphoglycerate kinase 1 deficiency (2); prediabetes syndrome (9); hyperinsulinism (166); hyperglycemia (37); Glycosuria (3); diabetes mellitus (668); hypoglycemia (27)
